Partial absence of cerebellar vermis
Homo sapiens, Human Phenotype Ontology gene annotations

Congenital absence of a part of the vermis of cerebellum.

Identifier: HP:0002951
Parent terms: is a Aplasia/Hypoplasia of the cerebellar vermis

Genes with this phenotype in their diseases (6):
- POMT2 (protein O-mannosyltransferase 2): muscular dystrophy-dystroglycanopathy (congenital with brain and eye anomalies), type A2 (OMIM:613150, 1/3)
- OPHN1 (oligophrenin 1): X-linked intellectual disability-cerebellar hypoplasia syndrome (ORPHA:137831, frequent)
- PACS1 (phosphofurin acidic cluster sorting protein 1): Schuurs-Hoeijmakers syndrome (ORPHA:329224, occasional)
- PLCH1 (phospholipase C eta 1): holoprosencephaly 14 (OMIM:619895, 1/4)
- HMBS (hydroxymethylbilane synthase): ENCEPHALOPATHY, PORPHYRIA-RELATED (OMIM:620704, 1/2)
- PIGN (phosphatidylinositol glycan anchor biosynthesis class N): Multiple congenital anomalies-hypotonia-seizures syndrome (ORPHA:280633, occasional)
